Organism: Homo sapiens
Source: ChEA3 tissue library, cervix
Content: genes co-expressed with the factor in samples of this tissue

Co-expressed genes (300):
TEKTIP1, BCL3, INF2, FOXL1, CFAP141, METTL25B, FOXC2, AVPI1, DUSP5, UCN2, EFNA1, FCAMR, ADSS1, TNIP1, LIF, MAFK, TCIM, NCKIPSD, CABLES2, GRAMD1B, KLF10, SLCO1B3, RPSAP71, TTC24, ETNPPL,
SLCO4A1, PTPRH, MYO1G, ARRDC3, AKAP12, DUSP4, MFSD12, SSX7, MAP2K3, RHOF, SLCO1B7, BRD4, PFKFB4, BCAR3, PROZ, NUAK2, SPATA32, PI4K2A, NRN1, RP11-713C19.1, TMEM190, TTC21A, FHL2, ABCC3, RPL28,
IER3, MCCD1, ABCG1, GPRC5A, PAQR5, RP11-849F2.7, SLC31A1P1, AKR1B1P6, KRABD2, MOCOS, PRKCE, MATN4, CDKN2AIP, TMBIM7P, SLC6A3, CSRNP1, CSRP1, DPEP3, ITIH1, RP13-672B3.5, RPL7P35, GRB10, RASIP1, CMIP, MXI1,
SNAPC5, FABP2, CELA2A, LRGUK, TP53TG5, GNAT1, MEGF6, ONECUT1, ITPRIP, SSR4P1, AC008592.3, KLF3P2, ITIH3, AC073072.6, DARS2, RP11-681L4.1, BEST4, SOWAHD, IRAK2, HMGB3P5, CRTC1, RPS28P7, FNDC7, CSNK1E, FZR1,
ZNF408, SIK1, RBPJL, SLC6A7, OPALIN, BIRC7, RP11-739N20.3, UBASH3A, EPS8L3, RP4-597N16.1, FCF1P6, GRTP1, PRR13P4, ADAMTSL4, SLC25A2, SLC26A5, BICD1P1, LAGE3P1, PHOX2B, RP5-930J4.5, SLC23A1, MRPL32P1, EPAS1, RP11-534P19.1, RP11-255B23.1,
RP11-434I12.5, TPRKBP1, AC005786.3, GHSR, CAND2, CELA2B, FZD10, AC018641.7, PEX10, ATP8B5P, AK3P5, PKLR, PRAG1, RP11-681L4.2, PRKAG3, CFAP74, ALAS2, BNIPL, AC019206.1, SPINK4, CRB2, AC064836.3, CAPN12, CYP1A1, RP11-59H1.1,
COLEC11, ITGB1BP2, TEX101, SLC25A24P2, FAHD2P1, PACS1, NDUFB4P8, CTB-10G5.1, IFNA7, NKAIN4, RP11-184C23.4, APEX2, EDC3, GNG7, RP11-457P14.6, C1orf56, RP11-294L11.1, CLK3, RP11-799D4.1, RP11-313H3.1, LOXL2, ODF4, RP11-158M2.6, SLC25A39P2, SEC24A,
MPL, CSPG5, AC005477.1, MUC1, OR10B1P, TUFT1, RP11-1167A19.6, MROH2A, ABCG8, RP11-574K11.27, SOWAHC, RP11-744K17.8, KRT8P29, CTC-571O20.1, TTLL9, MAP2K1, RP11-618M23.1, SLC6A13, RP11-559N14.6, CACNG5, ATP2B2, EPGN, RAPSN, AC008759.1, WWC1,
C11orf86, ITGA5, CCR12P, MISP, MAMSTR, DENND1A, FA2H, CTA-276O3.4, RP11-298A10.2, DNM1P38, ADM, METRNL, AC020550.7, GNAI2P2, QRFP, COL23A1, EPN1, RP11-314N13.10, RP11-294J22.5, IFNA6, AP001425.14, ERVW-2, VHLL, RP11-546B8.1, PATL2,
RPL29P14, WDR95P, KARS1P2, THEMIS3P, ISG20L2, CYSRT1, OR7E23P, RP11-407N17.2, B3GAT3P1, C1orf226, CDC42EP2, RP5-1099C19.2, KRT16P1, RP11-486O13.5, COX6CP11, PCID2, TMEM86B, IGFBP3, RPL15P4, RP11-666A8.11, KIF17, DNM1P34, ANGPTL4, EGLN3, TARM1,
MINDY1, RP11-59D5__B.3, GP1BA, RP11-529F4.1, AC092066.6, RBM47, KATNB1, AP000648.6, MUC13, RP11-779O18.2, TNP2, COL4A6, COX4I1P1, RP11-553L6.3, RP11-745A24.1, CMKLR2, CXCR4, SLC45A2, WIZ, RP1-182O16.2, CTC-311G1.1, RP11-270F18.2, OR6X1, RP11-639E23.1, METTL15P1,
ELF3, AC064853.3, MGAT4C, AC133644.3, ENO2, TARS2, MED28P1, MCF2L, CA9, GUCY2GP, CCDC73, RP11-548K12.6, TRIM31, NLRP9, RP11-472E5.3, RP11-75N20.2, AMPD1, KIF21B, KLHL25, ARHGEF16, CTD-2233C11.3, DBX1, NATP, LEKR1, PTPRR

Transcription factor: BHLHE40 (basic helix-loop-helix family member e40)
